microRNA set: negative regulation of T cell apoptotic process
Species: Homo sapiens
Database: miEAA, miRPathDB GO Biological process mature

microRNAs (1):
- hsa-miR-146a-5p
